GO term: anandamide 8,9 epoxidase activity
Species: Mus musculus
Database: Gene Ontology annotations
Description: Catalysis of the reaction: N-(5Z,8Z,11Z,14Z-eicosatetraenoyl)-ethanolamine + O2 + reduced [NADPH--hemoprotein reductase] = H+ + H2O + N-(8,9-epoxy-5Z,11Z,14Z-eicosatrienoyl)-ethanolamine + oxidized [NADPH--hemoprotein reductase].
Identifier: GO:0062187
Parent terms: is a anandamide epoxidase activity
Aspect: molecular function
Evidence codes: ISO sequence orthology

Genes annotated directly: enables, ISO (14):
- Cyp2b23 (cytochrome P450, family 2, subfamily b, polypeptide 23)
- Cyp2d11 (cytochrome P450, family 2, subfamily d, polypeptide 11)
- Cyp2b13 (cytochrome P450, family 2, subfamily b, polypeptide 13)
- Cyp2d40 (cytochrome P450, family 2, subfamily d, polypeptide 40)
- Cyp2d12 (cytochrome P450, family 2, subfamily d, polypeptide 12)
- Cyp2b9 (cytochrome P450, family 2, subfamily b, polypeptide 9)
- Cyp2d9 (cytochrome P450, family 2, subfamily d, polypeptide 9)
- Cyp2d34 (cytochrome P450, family 2, subfamily d, polypeptide 34)
- Cyp3a13 (cytochrome P450, family 3, subfamily a, polypeptide 13)
- Cyp2d26 (cytochrome P450, family 2, subfamily d, polypeptide 26)
- Cyp2d10 (cytochrome P450, family 2, subfamily d, polypeptide 10)
- Cyp2d22 (cytochrome P450, family 2, subfamily d, polypeptide 22)
- Cyp2b19 (cytochrome P450, family 2, subfamily b, polypeptide 19)
- Cyp2b10 (cytochrome P450, family 2, subfamily b, polypeptide 10)
